Organism: Rattus norvegicus
Source: PANTHER Pathway, Enrichment Map gene sets
Note: members projected from human orthologs

Genes (25):
Atg7, Sae1, Uba1, Uba2, Uba3, Uba6, Uba7, Ube2a, Ube2b, Ube2c, Ube2d1, Ube2d2, Ube2d2b, Ube2d3, Ube2e2, Ube2e3, Ube2g1, Ube2g2, Ube2k, Ube2l3, Ube2l6, Ube2n, Ube2s, Ube2t, Ube2v2

Pathway: Ubiquitin proteasome pathway
Identifier: P00060
